Organism: Homo sapiens
Source: miEAA, miRWalk GO mature

microRNAs (11):
- hsa-miR-124-3p
- hsa-miR-135a-5p
- hsa-miR-142-3p
- hsa-miR-148b-3p
- hsa-miR-16-5p
- hsa-miR-195-5p
- hsa-miR-224-5p
- hsa-miR-30a-5p
- hsa-miR-326
- hsa-miR-335-5p
- hsa-miR-375-3p

microRNA set: GO0032516 positive regulation of phosphoprotein phosphatase activity
